U-87-MG
Homo sapiens, Harmonizome dataset COSMIC Cell Line Gene CNV Profiles

Human, Caucasian, brain, glioblastoma-astrocytoma cell line Morphology: epithelial-like; Species: human, Caucasian female 44 years old; Tissue: brain; Tumor: glioblastoma-astrocytoma. (BRENDA Tissue and Enzyme Source Ontology, BTO_0002036)

Set type: cell line
Association: gene-cell line associations by copy number variation of gene across cell lines
Measurement: copy number variation by microarray

Low copy number (36):
- E2F7 (E2F transcription factor 7)
- NAV3 (neuron navigator 3)
- PPIAL4F (peptidylprolyl isomerase A like 4F)
- PPIAL4E (peptidylprolyl isomerase A like 4E)
- NBPF15 (NBPF member 15)
- DUSP22 (dual specificity phosphatase 22)
- RABGAP1L (RAB GTPase activating protein 1 like)
- FAF1 (Fas associated factor 1)
- CDKN2C (cyclin dependent kinase inhibitor 2C)
- MIR4473 (microRNA 4473)
- MLLT3 (MLLT3 super elongation complex subunit)
- MIR4474 (microRNA 4474)
- MIR491 (microRNA 491)
- SNORA30 (small nucleolar RNA, H/ACA box 30)
- FOCAD (focadhesin)
- HACD4 (3-hydroxyacyl-CoA dehydratase 4)
- IFNB1 (interferon beta 1)
- IFNW1 (interferon omega 1)
- IFNA21 (interferon alpha 21)
- IFNA4 (interferon alpha 4)
- CFHR1 (complement factor H related 1)
- CFHR3 (complement factor H related 3)
- IFNA16 (interferon alpha 16)
- IFNA17 (interferon alpha 17)
- IFNA10 (interferon alpha 10)
- IFNA14 (interferon alpha 14)
- IFNA7 (interferon alpha 7)
- IFNA22P (interferon alpha 22, pseudogene)
- IFNA5 (interferon alpha 5)
- KLHL9 (kelch like family member 9)
- IFNA6 (interferon alpha 6)
- IFNA13 (interferon alpha 13)
- IFNA2 (interferon alpha 2)
- IFNA8 (interferon alpha 8)
- IFNA1 (interferon alpha 1)
- IFNE (interferon epsilon)
